# HS 69ST

Organism: Homo sapiens
Source: Harmonizome dataset Klijn et al., Nat. Biotechnol., 2015 Cell Line Gene Expression Profiles
Set type: cell line
Association: gene-cell line associations by differential expression of gene across cell lines
Measurement: gene expression by RNA-seq

cell line derived from skin (Klijn et al., Nat. Biotechnol., 2015)

High expression (925):
TMED4, ADAMTS4, NDUFB2-AS1, TMX4, ATRAID, RAB43, NUDCD3, LOC100506136, DNASE1L1, GARIN5A, MIA-RAB4B, MINDY4, DAP, TSGA13, MPLKIP, MIR3655, ITGB5, MIR3614, C7orf25, MIR639, SLC37A3, BUD23, TMEM185A, TMEM121, SNRPB2,
LOC100507547, SLC9A6, UBE2S, INMT-MINDY4, CEMIP, MIR658, PITPNB, SLC26A2, TP53I13, BCAP29, ANKH, BTD, B3GNT7, P2RX6, HACL1, SDSL, ZNHIT1, APMAP, LBX2-AS1, LOC100129148, ATE1OSP, CRIPT, TFPT, ST3GAL5, MORF4L1,
UFSP1, RELL1, LAGE3, COPS6, NUP210L, CHSY1, TMED9, FAM3C, MEPCE, HTRA2, SPARC, FITM2, COA1, ARFRP1, CSGALNACT1, SNHG33, THSD4, NDUFB2, ZNF689, TXNDC15, BCAP31, DOCK4, SEMA4F, NES, DPM3,
NGFR, C22orf46P, LOXL3, CEP63, PDK2, PRR4, LMAN2, SNORA5A, WWP2, JOSD2, RCC1L, CHPF, P3H4, ZNF394, NUBP1, SGCE, KCNN4, MROH8, CD99L2, ZNF561-AS1, MIR3652, KASH5, MMGT1, EOLA2, SNX24,
KREMEN1, OBSL1, RNF125, FUNDC2, SELENOM, VGF, NOTCH4, VPS41, LBX2, VKORC1, TFAP2C, FMC1, XYLT2, PYROXD2, LOC145783, MIR632, FBXW4, ST3GAL4, CSTF1, MRPL27, DNTTIP1, LOXL4, LOC100289097, TMEM230, FKBP1A-SDCBP2,
CRELD2, SSR4P1, SRGAP2, ACP2, PXYLP1, RPS2, CBX7, SUN2, ITFG1, F8, ZCWPW1, RBX1, WWTR1, PURB, ATP5F1E, ASPHD1, NDUFB8, RTF2, SEC14L2, DBNL, CARD19, SULF2, HOXB7, MTCP1, STYXL1,
WNK4, TSPAN4, BLVRA, SYNM, MORF4L2-AS1, SUSD5, MT-ATP8, RPL10, PLOD3, MOSMO, MGLL, FAM20A, AFAP1L1, SLMO2-ATP5E, IFT56, ERAP1, CKS1B, PLEKHA4, LINC00910, MRPL53, SELENOS, METTL27, TMPRSS5, CDK2AP1, BFAR,
SFXN3, OGFR, CTNNBIP1, L1CAM, SCRN1, HSBP1, RCAN1, VMA21, TMCO1, TBX10, TNS3, ST7-AS1, ANKRD40, RAB11B-AS1, MRGBP, TMEM208, MED10, NFATC2, MBLAC1, SLC17A7, PSMD4, MRPL32, SUMF2, ELOB, TCEA2,
XTBD1, CADM4, SLU7, NPAS2, STX16-NPEPL1, CSPG4, ATP6AP1, CMC4, MBTPS1, URGCP, CNPY4, CHST14, CLDND2, S100A4, SLC4A3, SLC10A3, SLC12A4, LOC283335, CCDC102A, CENPBD1P, MALSU1, SLCO4A1-AS1, DMC1, UBN1, LOC646778,
RNASEL, IGF2BP3, ZNF688, LAMTOR5, FKBP14, SNTB2, IFT27, CA11, NUB1, MAFF, CYREN, AQP1, NAT14, PLXNB3, FKBP9, COQ8B, ARL2BP, MICOS10, PPP4R1L, CBX6, GNE, SERPINE2, SHROOM2, FMR1-AS1, GPAT3,
LOC100286925, GALNT2, ROPN1L, SPRED3, HEXB, CALM2, GBA1, DNAJC30, EMC10, DYNLL1, H2AZ2, CCNJL, MPG, CIBAR1, ACHE, LOC100505991, VAPB, LAMB1, ZNF812P, CDK5, RNF145, GLMP, PRPF31, MRPS6, NRP1,
SPOP, ZCCHC24, P4HA2, COLGALT1, PHLDA3, RPUSD3, KLHL20, ITGA9, CA5B, FBXO32, TNC, PLAT, POGLUT1, AP1S1, KBTBD2, ST20-AS1, EMP3, SNF8, CPQ, MECP2, HIP1, SPRY4, PPP4C, ADPGK-AS1, UBXN2A,
LIX1L, CALU, DHRS2, KANK1, LMCD1, TMEM116, PPM1F, CEP41, SNORA5C, RBM48, TMEM50B, PRKAR1A, TGFA, IGFBP6, PRR7, TTYH1, APOBEC3B, VDR, HERPUD2, SLC36A1, HMGN2, SLC26A4, PRPF6, ANAPC13, ERO1B,
FAM3A, TOMM7, BIN3, FASTKD4, LOC100287049, ARHGEF37, RFC2, IGF1R, PRH1-PRR4, CSRP1, ROMO1, STK17A, SEM1, STX16, EMD, RN7SK, IK, KBTBD3, LINC00673, RCN3, IGFBP7, CDIPT, SHC1, CD59, YKT6,
TBC1D10A, RN7SL1, FZD1, SLC35A4, NAGPA-AS1, PHLDB2, EPHB3, PCDHB10, NUCB1, ALDH7A1, POLR2J4, RABAC1, MRPS14, CBX3, LOC100287944, PCDHB14, CRELD1, SELENOW, BLOC1S1, HIRIP3, DLG4, CKMT2-AS1, P3H1, GDF11, ST20,
MIMS2, LAT, TMEM229B, MGAT5B, PPT2, SLC5A3, HIVEP3, NRCAM, ITGA10, TIPARP-AS1, IGFBP3, DAG1, ARAP3, ZMAT5, METTL13, BLOC1S1-RDH5, PCDH12, BFSP1, PMF1-BGLAP, LSM5, DRG1, VPS33A, INO80E, S100A3, GALNT11,
NDUFA6, METRN, SLCO4A1, LOC100505564, EID1, MATCAP2, HMGXB4, TIGD7, WDR48, NF2, PPM1N, IRGQ, RNF13, CREBL2, ETFB, PHB1, THEM4, FRG1BP, PRR34, MIR564, TMEM167A, HTATSF1, FUCA1, SNX1, TIGD6,
PRR7-AS1, OGFOD3, CHADL, AGGF1, NDFIP1, INPP5F, SLC26A10P, POLR2F, MYDGF, MEGF8, HPS5, HR, SNX10, LOC100507507, ABCD1, MCAM, MMD, GCC1, ARHGEF2, LINC01547, NRSN2, DYNLT3, PMP22, MIF, NCSTN,
FIS1, DGCR6L, MIF-AS1, PFDN4, EMC7, HBP1, RNF14, S100A13, POFUT1, HEMK2, H1-0, HIBADH, ATP5PF, DLD, RAB22A, TYRO3, MCRIP1, KDELR3, TRIM62, ABCB9, MLEC, BCAR3, SDF2, CDKN1A, LRATD2,
RHBDD2, ERLEC1, KIRREL1, PDP1, P3H3, OST4, PPT2-EGFL8, ETV3, MANBAL, TSPOAP1-AS1, PIGP, TK2, GNPTG, IKBKG, ZBED8L, NR1H3, TRPV2, HLA-DMA, NAGK, ATOH8, PDAP1, ECH1, APOBEC3C, B4GALNT1, TMED1,
SEMA6B, MATN1, MIR1825, PNPLA3, KLF9, MKLN1-AS, IFI35, COL9A3, FASTK, CABLES2, EXOC4, TMEM214, FURIN, LOC653739, TNS2, MIR4754, LOC100507291, RUSF1, FKBP1A, TRIOBP, PDIA4, CCNQ, ARL6IP4, KIRREL2, SSR4,
HAPLN3, SRGAP2B, VAMP7, GDI1, DCPS, OAF, GMPPA, THAP7-AS1, CDK6, CYB5R3, URB1-DT, MT2A, UQCRFS1, LOC646471, GLG1, MOGS, PPP1R9B, LMNA, TXK, SEPTIN7, TAMALIN, UBE2Z, ITM2C, SNX17, GPANK1,
HMGB1, GNAS, TPMT, ARSB, TM4SF1, YAE1, NTN1, PSMC2, SUPT4H1, HMCES, SIX5, SAMD14, ETNK2, TCAF2, ELMO2, CTSZ, MAN1B1, SOCS5, HHAT, MC1R, FZD7, ABHD2, SLC5A6, NAGA, NDUFB3,
ALKBH6, SEPTIN4, PTS, ATP5MF, C16orf95, SNRPG, MAP7D3, ERLIN1, PLEKHF1, CCM2, JPH4, ATG10, TTLL1, THAP10, DLK2, RPL6, PYGB, GLCE, LAPTM4A, TAPBPL, SLC16A6, ITGA6, TCTN2, ETV5, SDF2L1,
ANKRD31, EXT2, DNAJB11, SLC30A5, CALCOCO2, SDHC, GSTM1, MT-ATP6, ARSG, PMF1, ZSCAN21, COX17, ZNF880, RTL8A, ACSL3, C1QTNF6, MEIS3, POLR2L, COMMD4, ZC3H7A, SELENOK, COL5A3, THBS2, CBX8, KAT14,
PSMG3-AS1, INE2, ZNF436, ACP6, TRIM2, CD63, CTSW, ATP5MF-PTCD1, ITGA3, AP4M1, LOC283887, MAPK8IP1, DPY30, SLC1A1, B4GALT6, ZNF747, FAM234A, DDX56, NOS1AP, RNF34, PAGR1, SLC5A2, EOLA1, UBL4A, CHPF2,
NUP42, OTUD7B, GPN3, ARHGEF11, NR1H2, SNORD84, PTPRN, NPEPL1, TNFSF12, LOC100134091, TECR, ERF, CNIH4, ARLN, SHISA4, SLC20A1, STARD3NL, LOC100289098, GALK1, TP53TG1, PTGFRN, SSBP1, COQ10B, POLE4, AGA,
PIGM, B3GLCT, PAIP1, ZCCHC17, SH3BGRL3, FKRP, IFNAR1, FCMR, PTTG1IP, OGDH, BACE2, GSN, EPHB4, SIL1, PIGG, C2orf76, AEN, HLA-DMB, UBL7, ANTXR1, DGCR6, KCTD15, MPV17, CYB5B, GABARAPL2,
COPE, IRF2BP1, VPS72, ANKRD54, MIR4469, ZKSCAN5, ZNF212, ELAPOR2, BAX, HYOU1, JAM3, LOC642852, FAXDC2, AGK, IGIP, PRMT2, HCG11, ERRFI1, EPHA4, CD74, FBXO7, UBE2D4, TRIM4, IDS, NIPAL3,
PLIN2, CETN2, APLP1, SNAI1, AP2S1, PCOLCE-AS1, RNF7, ZNF576, ARHGAP5-AS1, KDM7A-DT, TMLHE, MRPL24, TCN2, TMEM59L, DPYSL2, ABTB2, VWA1, ENO1-AS1, FMNL3, RAB36, ZBED8, SYPL1, APOL3, VASH1, PARN,
CNTNAP1, CCDC71L, PDGFA, DUSP4, TECPR1, SDC3, WFDC3, TMEM17, LPCAT2, PLTP, UFD1, MRPS33, ADARB1, APBA1, THAP7, FAM50A, DPY19L1, DENND2B, PIGK, MARVELD1, IGSF3, PON2, CLIP2, H4C5, POLD2,
ATF6, LMAN2L, PSMA7, RAE1, POFUT2, TM2D3, C1orf56, ORAI1, CEP19, LAMTOR4, DACT3, NSUN5, NDUFC2-KCTD14, PREX1, KATNAL1, LINC00235, MELTF, IGFBP4, PRNP, LYPD1, ATP6V0E1, TIAM1, NME1, PCTP, POLR2J,
ADGRG1, MAGED2, NFE2, HEG1, PSEN2, SLC39A1, B4GALT7, SLC41A3, VBP1, SPATA13, POLR3GL, CAPS, CCDC149, APLN, SOCS6, COG4, ZNF449, GAR1, PDZD4, TSPAN18, UQCRQ, RCN2, VAMP4, RMRP, TMEM158,
ZSCAN25, SELENOF, SPRY2, TGOLN2, EXOC3-AS1, CFAP410, C5orf15, TAF7, PHLDA2, LOC728715, PI4KB, KCTD17, TCTN1, COA3, SHISA5, H19, MTX1, H3-3B, SOCS3, LCTL, CHST12, DHFR2, TMEM9, NPTXR, STAG3,
ZNF746, EFNB3, SLC25A11, TPM3, SMDT1, CYCS, PFN4, AGPAT1, E2F6, ANKRD28, MANF, BCL9, NDEL1, ORAI3, TPT1-AS1, CALHM2, RP9, TMEM106C, BBS9, SEMA4C, SLC35B1, SHOX2, LGALS1, CD2BP2, CYB5D2,
SLC6A6, FCRLB, ENC1, UTP18, CD276, TNFRSF21, COXFA4, MIR4657, SLC25A51, NFE2L3, NDUFA13, SRPRB, BUD31, NAGPA, NEDD4L, MOSPD3, ZNF652, PFDN2, RAB13, MRPS21, RNF216P1, ZNF275, H2AC11, RHBDF1, PRELID3B,
COPZ2, HAP1, LY6E, GBP2, ARNT2, IRAK1, NIT1, STMP1, FMR1, FAM120C, UBL5, ZNF200, CIAO2B, SLC35E4, PCOLCE, FOXRED2, PCNA-AS1, LOC730183, ADGRG4, TGFB1I1, LUC7L2, SNX21, SNPH, SLC25A34, ATP1B3

Low expression (659):
GOLGA4, WDSUB1, ING5, PCBP2, DIS3L2, AGAP6, AGO3, HSP90AB2P, MIR17HG, ATG4B, OVGP1, USP3, KIAA1958, TTLL13, RBM45, THAP4, LYG1, LOC649330, PARG, SNORA2C, UPF3B, PRDM10, MAPK8, SH3GLB2, STK25,
VPS51, TIAL1, LOC440434, DCAF4L1, NEK9, SMG1P7, C6orf136, DDI2, RBM44, PLAC8L1, KAT2A, TRPV1, ABHD18, SNORA25, HNRNPCL1, PHKA2-AS1, PHKA2, LEKR1, SCAI, ISOC1, CS, ECHDC2, FBRSL1, KLB, NPIPB3,
ECSIT, CFL1P1, TIMM23, GPX1, TRIM33, NPEPPS, SNORA66, AKR1A1, RUFY3, SDHAP2, HNRNPF, NDUFA10, PUS7L, ALG10, EIF3IP1, BCLAF3, OLA1, D2HGDH, SAXO6, NEDD1, LOC100129215, PATL1, HSD17B8, ZNF280D, EEF1G,
DDX11, IL18BP, USP3-AS1, SNORA50A, FLJ38717, TIMM23B, ZNF248, VPS13A, DDX39B, ATP6V1G2-DDX39B, NDC1, MIR3654, FOXH1, AVIL, PASK, GLIPR1L1, APOM, MIR570HG, JAK3, SNORD38B, HNRNPA3, METAP1, DCAF5, BCO2, LOC100506314,
STXBP5-AS1, NKRF, ADPRS, NPIPB4, TRMT44, ARFIP2, PTBP3, CARNMT1, GJA9, SEPTIN2, CSNK1G1, PARGP1, SLC7A11-AS1, RPL23A, SLC35A3, TRAK1, STAT4, TCF3, SNHG1, THUMPD3-AS1, FARP2, MIR1227, SLC7A1, TBC1D3, SGMS1,
OTUB1, IPPK, ALDH8A1, BEND3P3, SAXO4, LARP1B, CTAGE7P, TRIT1, ASB1, DDX3X, SP6, PIPOX, EXD3, HDLBP, CEP83, ATM, ZNF782, SUZ12P1, CCDC138, BRD2, THOC2, PITHD1, PCGF3, LOC100130987, SSU72,
DIP2B, AKNA, AQR, MNMIP1, ORC4, KLHL31, AMY2B, SYCE1L, MIR939, EID3, RHBDL2, ZNF431, SNORD14A, LOC100129034, TGM1, ABCC2, FPGS, MCCD1, GIGYF2, NOSTRIN, SDHAP1, KHDRBS1, EMSY, MCM9, C4orf33,
MRPS35, RABL6, SLC71A2, TLK1, POMT1, RDH12, XPOT, TBC1D22B, CAPN10, DDC, SNORA33, KPNB1, YARS2, EDRF1, NACA, ERCC6, MPND, REC8, LNX1, CDK12, MTERF4, TOR2A, CNTRL, PTGES3, MED24,
FBXW9, DNA2, USP15, SPAG8, IL17RB, OVOL3, RNF169, PLEKHM1P1, H2AJ, VAC14-AS1, LOC400590, PER2, TUBGCP4, BMP2K, MFAP4, CENPP, ASTE1, LOC100335030, TCIRG1, MED14, XRRA1, IPMK, TXLNG, BLTP2, ZC3H15,
ZRANB3, LOC389906, TMEM41B, WASHC4, PGAP2, ARRDC1, SNORD50B, SLC60A1, SASS6, FLJ45513, YAF2, ECPAS, LOC729162, ANKRD17, SNAPC4, LOC284837, NBR2, SLC15A4, TMEM183BP, RPS26, SMPDL3B, SNORA26, SNORA61, R3HDM1, KLHL28,
MROH1, SHPRH, RSPH4A, LOC100128908, LETMD1, PRORSD1P, KANSL1, VCPKMT, MSL1, SERBP1, DDX51, MRPL19, NOXRED1, ASMTL-AS1, LOC728323, UBA6, HNRNPA1P10, QRSL1, ADHFE1, SNORD73A, WDR75, HSBP1L1, ENTR1, ZNF37A, CATSPERZ,
OPLAH, INO80, ZNF33A, ARL5A, IGBP1, BLTP3B, ZBTB43, SNHG12, ZNF280C, KRAS, HCG25, SNORD22, CYB5R4, CCDC93, PGBD3, PTPN4, CALML4, LOC100129216, TRAF2, LOC100287290, RLIG1, ZFYVE21, SLC67A2, MARK2, GSR,
SCART1, MIR1291, STON2, MRPL45, MRPS5, PRPF40A, NR2C1, CDKL1, MIR4723, UBAC1, NPFF, UBE2D1, AOC3, ACTR3C, SLC71A1, EYA3, RAB3IP, RPL12, LTO1, TRPM7, ARL9, OGT, TRAF6, FERMT3, ADORA2B,
NAA35, EPB41, RPS3A, CEP152, CCDC6, NLE1, RPL27A, GPR35, PPIF, GSDMB, RNPC3, MTF1, NCOA4, FBXW7, TTF2, ESCO1, STXBP5, CHORDC1, FAM199X, KRR1, CBLB, ZMYND19, PPA1, SMS, CDK17,
MGST1, ZNF169, LOC100507217, TRMT11, LOC644656, HNRNPC, MTRF1, CEP76, CCDC150, NSUN5P1, ARR3, GEMIN2P2, ANAPC1, SPG21, MLH3, CEP72, COX7A1, RPL7A, TRMT10A, ZNF770, METAP1D, IFT54, ZNF84, HDHD3, AOC2,
LCOR, LOC100506379, PHIP, RRM2, DCAF17, NR6A1, SNORA16A, SLC38A1, CEP128, PGD, RPS15AP10, TMPO, GDAP2, MRPL21, AKAP19, SMPD2, ZDHHC2, GUCA1B, ANKRD23, CPEB3, SMG1P2, ESRRA, ZNF41, GLIPR1, CHKA,
DRC2, DTX2P1-UPK3BP1-PMS2P11, GNMT, ANKMY1, SNORD4B, ATAD3C, UBR3, ZNF195, PANX1, PPP1R3E, NLRP9, NSUN4, SUPT20H, UBE3D, PRP4K, CRY2, SET, SNORA1, LOC646021, NACA2, ADAT2, RLIM, KLF16, MKNK1-AS1, ODC1,
NAA15, MIRLET7D, ARHGAP27, CCDC73, USP49, FASTKD1, SOWAHD, BID, BEST1, MRPS9, ZBTB34, PIP4K2A, ZNF692, ZRANB2-AS1, PPP2R2D, SNORD99, MRPL11, CAMKMT, RAD54L, MCU, CELF1, UPF2, USP24, PRPF19, ELAVL1,
ATP5F1B, RLF, PPP1R7, HAUS2, SLC7A11, JMJD7-PLA2G4B, HDAC8, ZBTB33, GARNL3, MBP, RABL2A, CAMK2G, KIF9, CSTF2, UGGT2, SNORD28, EIF4G2, CCT2, MARCHF1, ATF4, SRRM2, SERPINF1, ZNF823, PSMG2, PLA2G4B,
MTO1, ZC3H12B, DNAJC7, BLTP3A, AMER1, ARF2P, PPP6R3, LSM11, ZGLP1, SSRP1, ARID3B, MRPS2, PRKX, MAP3K15, PGK1, RFK, ALDH2, PPP1R12A, NADSYN1, SULT1A2, GAL3ST3, SLC16A14, ANP32AP1, MIR4667, ACTRT3,
MAPK1IP1L, EEF2, PMCH, AMHR2, LOC220729, SCFD1, PRPS2, NSUN5P2, DCUN1D2, SCYL2, MLLT6, NPPA-AS1, PNN, SPIN2A, POC1B, ACP4, RPS8, LOC100130548, LPAR2, ERCC3, PITX1, RAD51AP1, ZDHHC11, LINC00630, CCNL2,
NAA16, REPS1, MUC20, MIR600HG, ELMO3, ADCY10P1, CAMK1, CDK3, SLC4A1, PIF1, MTA1, LOC100506548, BRWD3, BTAF1, BTBD18, RBM41, PDSS1, INIP, TMEM69, ZNF317, CDC73, SP3, UPK2, NFRKB, CDHR5,
DAAM1, CNTF, MIR573, SLC12A6, BCAS2, SNORD49B, ACLY, RBM12B, THOC1, PDCD2, OCIAD2, TMEM200B, TMOD3, LOC399900, TMED6, FRRS1, SNHG7, LOC100129781, ZBTB25, THAP12, PRMT5-AS1, NBEAL1, NAA40, THAP3, AUH,
PPIL3, ZNF430, EIPR1, BLTP1, ATG16L2, ATAD3B, AFF1, MEF2B, LOC407835, GSTCD, CEBPZOS, DFFB, JMJD7, CGAS, NAPB, DPH7, PARPBP, UBAP1L, VEZT, WARS2, RREB1, NHERF1, SNORD19, ZSCAN16, NCOA6,
NPPA, USP9X, HSDL2-AS1, LOC100132731, SIPA1L3, GLI4, ABITRAM, DCAF16, PAPOLA, TMC5, MORN1, ZNF296, COQ4, SNORD5, GCLC, LIAS, MIR570, CREBZF, RPS7, COASY, MUSTN1, RPL29, FSD1L, SRSF11, RPL11,
PITPNM3, DDIT3, SNORA69, ACACA, KCNIP2-AS1, USP54, METTL8, MIR4426, VHL, NUP85, CARM1, SMG1P5, AKAP5, NUP107, RDH10, ORC3, PDCD6IP, ANKS1B, NUP188, CLN8, CAMKK1, NOX1, CDYL, LOC100507557, PBRM1,
PDXDC2P, C9orf152, LACTB, SH3BP2, PRPF39, DPH2, DNAJC25, LOC645405, AMT
